SRSF9
Homo sapiens, Harmonizome dataset Pathway Commons Protein-Protein Interactions

serine/arginine-rich splicing factor 9. The protein encoded by this gene is a member of the serine/arginine (SR)-rich family of pre-mRNA splicing factors, which constitute part of the spliceosome. Each of these factors contains an RNA recognition motif (RRM) for binding RNA and an RS domain for binding other proteins. The RS domain is rich in serine and arginine residues and facilitates interaction between different SR splicing factors. In addition to being critical for mRNA splicing, the SR proteins have also been shown to be involved in mRNA export from the nucleus and in translation. Two pseudogenes, one on chromosome 15 and the other on chromosome 21, have been found for this gene. [provided by RefSeq, Sep 2010] (NCBI Entrez Gene Database, 8683)

Link: http://www.ncbi.nlm.nih.gov/gene/8683
Set type: interacting protein
Association: protein-protein associations from low-throughput or high-throughput protein-protein interaction data
Measurement: association by data aggregation

Genes (1307):
AAAS, AARS1, ABCE1, ABCF1, ABT1, ACACA, ACAT1, ACIN1, ACLY, ACO2, ACOT13, ACOT9, ACP1, ACSM3, ACTA2, ACTB, ACTBL2, ACTC1, ACTN4, ACTR2, ACTR3, ADAMTSL4, ADD3, AFDN, AGFG1,
AGO1, AGO2, AGO3, AHCY, AHNAK, AIFM1, AIMP1, AIMP2, AK2, AKAP8, AKR1C1, AKR7A2, ALB, ALDH18A1, ALDH1B1, ALDH3A2, ALDOA, ALYREF, AMMECR1L, AMPD1, ANAPC15, ANKHD1, ANKRD17, ANP32B, ANXA1,
ANXA2, AP2A1, AP2A2, AP2B1, AP2M1, AP2S1, APEX1, API5, APOBEC3B, APOBEC3C, APOE, APP, APRT, AQR, ARF5, ARF6, ARHGEF1, ARL2, ARPC3, ARPC4, ARRB1, ASCC3, ASF1A, ASF1B, ASNS,
ASPH, ASXL1, ATAD3A, ATG3, ATG4A, ATG4B, ATG7, ATIC, ATP1A1, ATP5F1A, ATP5F1B, ATP5F1C, ATP5ME, ATP5PO, ATP6V1B2, ATXN2L, AURKA, BAG2, BAG4, BAG6, BARD1, BCAS2, BCLAF1, BEND5, BLVRB,
BMP2K, BOLA2, BROX, BUB3, BUD23, BYSL, BZW2, C18orf32, C1orf35, C1QBP, C8orf33, CACYBP, CAD, CALU, CAND1, CAP1, CAPN1, CAPNS1, CAPRIN1, CAPZA1, CAPZB, CASC3, CBL, CBX3, CCAR1,
CCDC124, CCDC28A, CCDC9, CCNB3, CCNG1, CCT2, CCT3, CCT4, CCT5, CCT6A, CCT7, CCT8, CD2AP, CDC40, CDC5L, CDK1, CDK2, CELF2, CFL1, CHCHD1, CHCHD3, CHD4, CHMP2A, CHMP4B, CHTOP,
CIRBP, CIZ1, CKAP5, CKB, CLIC1, CLIC2, CLIC5, CLINT1, CLIP4, CLNS1A, CLPB, CLTA, CLTB, CLTC, CLTCL1, CNBP, CNN2, CNOT1, CNOT8, CNP, COASY, COMT, COPB1, COPE, CORO1B,
CORO1C, COXFA4, CPNE1, CPSF1, CPSF2, CPSF6, CPSF7, CRKL, CRNKL1, CSDE1, CSE1L, CSNK1A1, CSNK2A1, CSNK2A2, CSNK2B, CSTB, CTNND1, CTPS1, CTSD, CTSH, CTTN, CUL3, CWC15, CWC22, CWF19L1,
CYCS, CYP2C8, CYREN, DAB2, DAP3, DARS1, DAZAP1, DBN1, DBR1, DDB1, DDOST, DDX1, DDX17, DDX18, DDX20, DDX21, DDX39A, DDX39B, DDX3X, DDX42, DDX46, DDX47, DDX5, DDX54, DDX55,
DDX6, DECR1, DENND3, DENND6B, DEXI, DGAT2L7P, DHRS2, DHX15, DHX16, DHX30, DHX38, DHX8, DHX9, DIAPH1, DIMT1, DIS3, DKC1, DLAT, DLD, DNAH1, DNAJA1, DNAJB1, DNAJC10, DNAJC7, DNAJC8,
DNAJC9, DNM2, DNMT1, DOCK7, DPY30, DRAP1, DRG1, DSP, DUS3L, DUSP11, DUX3, DYNC1H1, DYNC1I1, EBAG9, EBNA1BP2, ECPAS, EDC4, EED, EEF1A1, EEF1A2, EEF1B2, EEF1D, EEF1E1, EEF1G, EEF2,
EFTUD2, EHHADH, EIF1AY, EIF2S1, EIF2S2, EIF2S3, EIF3A, EIF3B, EIF3C, EIF3D, EIF3E, EIF3F, EIF3G, EIF3I, EIF3K, EIF3L, EIF3M, EIF4A1, EIF4A3, EIF4B, EIF4E, EIF4G1, EIF4G2, EIF4H, EIF5,
EIF5A, EIF5A2, EIF5B, ELAVL1, ELOF1, EMD, EMG1, EML4, ENO1, ENO2, EPB41, EPB41L4A, EPN1, EPPK1, EPRS1, EPS15, EPS15L1, ERH, ERLIN1, ERLIN2, ESD, ESF1, ESYT1, ESYT2, ETF1,
EWSR1, EXOSC2, EXOSC4, EXOSC6, EZH2, F8, FARP1, FARSB, FASN, FASTKD2, FAU, FBL, FDFT1, FEN1, FERMT3, FGF12, FHOD1, FKBP4, FLG2, FLNA, FLNB, FLNC, FLOT1, FLOT2, FMR1,
FN1, FOS, FOXK1, FOXK2, FSCN1, FUBP1, FUBP3, FUS, FXR1, FYCO1, FYTTD1, G3BP1, G3BP2, G6PD, GABARAP, GABARAPL2, GALE, GALK1, GANAB, GAPDH, GAR1, GARIN6, GART, GCC1, GCN1,
GDI2, GEMIN5, GFAP, GINS4, GLIPR2, GLRX3, GLUD1, GMDS, GMPS, GNAI3, GNB1L, GOLGA7, GP1BB, GPKOW, GRB2, GRB7, GRWD1, GSTK1, GSTO1, GSTP1, GTF2B, GTF2E1, GTF2F1, GTF2I, GTPBP1,
GTPBP10, GTPBP4, GUF1, H1-10, H1-2, H1-4, H1-5, H2AC1, H2AC7, H2AZ2, H2BC11, H2BC12L, H2BC13, H2BC21, H2BC7, H3-3A, H3-4, H4C6, HABP4, HACD3, HADHA, HADHB, HARS1, HARS2, HBA2,
HBE1, HBG1, HBG2, HBZ, HDAC1, HDAC2, HDLBP, HEATR1, HEXIM1, HEXIM2, HIP1, HIP1R, HK2, HKDC1, HMGA1, HMGB1, HMGB2, HMGB3, HMGN3, HNF4A, HNRNPA0, HNRNPA1, HNRNPA2B1, HNRNPA3, HNRNPAB,
HNRNPC, HNRNPCL1, HNRNPD, HNRNPDL, HNRNPF, HNRNPH1, HNRNPH2, HNRNPH3, HNRNPK, HNRNPL, HNRNPLL, HNRNPM, HNRNPR, HNRNPU, HNRNPUL1, HNRNPUL2, HP1BP3, HRAS, HS2ST1, HSD17B10, HSDL2, HSP90AA1, HSP90AB1, HSP90AB2P, HSPA1B,
HSPA1L, HSPA4, HSPA4L, HSPA5, HSPA6, HSPA7, HSPA8, HSPA9, HSPB1, HSPD1, HSPE1, HSPG2, HSPH1, HYCC2, IARS1, IDI1, IFRD2, IGF2BP1, IGF2BP2, IGF2BP3, IGF2R, IGHG1, IK, IL7R, ILF2,
ILF3, ILK, IMMT, IMP3, IMPDH2, INPPL1, INTS3, IPO4, IPO5, IPO7, IPPK, IQCB1, IQGAP1, IQGAP2, IQSEC1, IRS4, IST1, ITGA4, ITGA5, ITGAV, ITGB1, ITGB5, ITSN2, KANK2, KANSL2,
KARS1, KDM4D, KEAP1, KHDRBS1, KHDRBS3, KHSRP, KIDINS220, KIF2A, KIF2C, KLF3, KLHL12, KPNA2, KPNB1, KRT1, KRT10, KRT13, KRT14, KRT16, KRT18, KRT19, KRT2, KRT24, KRT27, KRT31, KRT5,
KRT6A, KRT71, KRT75, KRT8, KRT9, KYAT3, LARP1, LARP1B, LARP4B, LARS1, LASP1, LCP1, LDHA, LDHB, LGALS1, LGALS3BP, LMNA, LMNB1, LONP1, LRBA, LRPPRC, LRRC47, LRRC59, LSM1, LSM12,
LSM14A, LSM2, LSM3, LSM6, LSM7, LTV1, LUC7L, LUC7L2, LUC7L3, LYPLA1, MACF1, MACROD1, MACROH2A1, MAGOH, MAGOHB, MAP1A, MAP1B, MAP1LC3A, MAP1S, MAP2, MAP4, MAP4K4, MAP7D1, MAPK1, MAPKAPK3,
MAPKAPK5, MAPRE1, MARCKS, MARS1, MAT2A, MATR3, MBNL1, MCCC2, MCM2, MCM3, MCM5, MCM6, MCM7, MDC1, MDH2, MDN1, ME2, MEMO1, METTL1, MICU1, MIF, MOGS, MOV10, MPHOSPH10, MPO,
MPP1, MRM1, MRPL13, MRPL19, MRPS11, MRPS12, MRPS14, MRPS22, MRPS23, MRPS26, MRPS28, MRPS34, MRPS6, MRTO4, MSH6, MSL3, MSN, MTAP, MTDH, MTHFD1, MTHFD1L, MTREX, MYBBP1A, MYCBP2, MYH10,
MYH9, MYL12B, MYL4, MYL6, MYO18A, MYO1B, NAA15, NAA38, NACA, NAP1L1, NAPA, NAPG, NARS1, NARS2, NAT10, NCBP1, NCBP3, NCOA5, NDUFA2, NDUFA5, NDUFA9, NDUFS1, NDUFS3, NDUFV2, NECAP2,
NEK1, NELFA, NELFB, NELFCD, NFKB1, NHP2, NIPSNAP1, NIPSNAP2, NME1, NME2, NMT1, NOC2L, NOC4L, NOL3, NOL7, NOLC1, NONO, NOP16, NOP56, NOP58, NOP9, NOPCHAP1, NPM1, NQO1, NR4A1,
NRF1, NSMAF, NSUN2, NTPCR, NUCLEOLIN, NUDC, NUDT21, NUP107, NUP133, NUP153, NUP155, NUP160, NUP188, NUP205, NUP210, NUP214, NUP35, NUP37, NUP42, NUP43, NUP50, NUP54, NUP58, NUP62, NUP85,
NUP88, NUP93, NUP98, NXF1, OAT, OLA1, OTUD6B, P4HB, PA2G4, PABPC1, PABPC4, PABPN1, PAFAH1B2, PAFAH1B3, PAICS, PARP1, PAXIP1, PBXIP1, PCBP1, PCBP2, PCLO, PCM1, PCMT1, PCNA, PDAP1,
PDCD10, PDCD5, PDCD6, PDCD6IP, PDHA1, PDHB, PDIA6, PDLIM5, PDXK, PECR, PEF1, PEG10, PEG3, PELP1, PES1, PFDN2, PFKL, PFKP, PFN1, PGAM5, PGD, PGK1, PHB1, PHB2, PHF5A,
PHGDH, PI4KA, PICALM, PIK3R2, PIN1, PIN4, PIP4K2A, PKM, PLEC, PLK1, PLOD1, PLOD3, PLRG1, PMVK, PNN, PNP, POFUT2, POLB, POLD1, POLR1C, POLR2B, POLR2C, POLR2E, POLR3A, POLR3C,
POLR3D, POLRMT, POM121, POP1, POP4, POP5, PPA1, PPARG, PPIA, PPID, PPIE, PPIH, PPIL1, PPP1CA, PPP1CB, PPP1CC, PPP1R10, PPP2CA, PPP2R1A, PPP2R3B, PPT1, PRDX1, PRDX2, PRDX3, PRDX6,
PRKAR2A, PRKCB, PRKCI, PRKDC, PRKN, PRMT1, PRMT5, PRP4K, PRPF19, PRPF3, PRPF31, PRPF38B, PRPF39, PRPF4, PRPF6, PRPF8, PRPS2, PRR15, PRRC2C, PSMA1, PSMA2, PSMA3, PSMA4, PSMA5, PSMA6,
PSMA7, PSMB1, PSMB2, PSMB3, PSMB5, PSMB6, PSMC5, PSMC6, PSMD11, PSMD12, PSMD13, PSMD2, PSMD3, PSMD4, PSMD9, PSME3, PSMG1, PSMG2, PSPC1, PTBP1, PTGES3, PTPN11, PTPN23, PUF60, PUM1,
PURA, PUS1, PUS7, PYCR1, PYM1, QARS, QKI, RAB10, RAB11B, RAB35, RAB5C, RAB7A, RABEPK, RAC1, RAC2, RACK1, RAD51AP1, RAE1, RALY, RAN, RANBP1, RANBP2, RAP1B, RAP2B, RARS1,
RASSF1, RASSF5, RAVER1, RBBP4, RBBP6, RBM10, RBM12, RBM12B, RBM14, RBM15, RBM15B, RBM22, RBM3, RBM39, RBM4, RBM42, RBM8A, RBMX, RBMXL2, RBMY1A1, RCBTB1, RCC1, RCC2, RFC1, RFC4,
RFC5, RNF2, RNH1, RNMT, RNPS1, RPA1, RPA2, RPL10, RPL10A, RPL11, RPL12, RPL13, RPL13A, RPL14, RPL15, RPL17, RPL18, RPL18A, RPL19, RPL21, RPL22, RPL23, RPL23A, RPL24, RPL26,
RPL26L1, RPL27A, RPL28, RPL29, RPL3, RPL30, RPL31, RPL32, RPL35, RPL36, RPL36A, RPL37, RPL38, RPL39L, RPL4, RPL5, RPL6, RPL7, RPL7A, RPL8, RPLP0, RPLP1, RPLP2, RPN1, RPP30,
RPP38, RPS10, RPS11, RPS12, RPS13, RPS14, RPS15, RPS15A, RPS16, RPS17, RPS18, RPS19, RPS2, RPS20, RPS21, RPS23, RPS24, RPS25, RPS26, RPS27, RPS28, RPS29, RPS3, RPS3A, RPS4X,
RPS4Y1, RPS5, RPS6, RPS7, RPS8, RPS9, RPSA, RRP1, RRP12, RSL1D1, RSU1, RTCA, RTCB, RTRAF, RUVBL1, RUVBL2, RXRB, S100A7, S100A8, S100A9, SAFB, SAFB2, SAMHD1, SAP18, SAR1A,
SAR1B, SARS1, SART1, SART3, SCAF1, SCAF4, SCAP, SCRIB, SDCBP, SDHA, SDHB, SEC22B, SEC23A, SEC23B, SEC24B, SEC24C, SEC31A, SEC31B, SEC61A1, SEC61B, SEH1L, SEPTIN2, SEPTIN7, SEPTIN9, SERBP1,
SERTAD1, SET, SF1, SF3A1, SF3A2, SF3A3, SF3B1, SF3B2, SF3B3, SF3B5, SFPQ, SGPL1, SIPA1, SLAIN2, SLC25A1, SLC25A13, SLC25A3, SLC25A5, SLC25A6, SLC2A1, SLC3A2, SLIRP, SMAP2, SMARCA4, SMARCA5,
SMARCC1, SMARCC2, SMCHD1, SMIM20, SMU1, SMURF2, SNAP23, SND1, SNRNP200, SNRNP40, SNRNP70, SNRPA, SNRPA1, SNRPB, SNRPB2, SNRPC, SNRPD1, SNRPD2, SNRPD3, SNRPE, SNRPF, SNRPG, SNU13, SNW1, SNX3,
SON, SPACA9, SPANXN4, SPATS2L, SPC24, SPRR4, SPTAN1, SPTBN1, SQSTM1, SREK1, SRI, SRM, SRP14, SRP19, SRP9, SRPK1, SRPK2, SRPK3, SRPRA, SRPX, SRRM1, SRRM2, SRRT, SRSF1, SRSF10,
SRSF11, SRSF12, SRSF2, SRSF3, SRSF4, SRSF5, SRSF6, SRSF7, SRSF8, SSB, SSBP1, SSR4, SSRP1, ST13, STAT5B, STIP1, STK3, STK4, STMN1, STOM, STON2, STRAP, STRBP, STX4, STXBP3,
SUB1, SUPT16H, SUPT5H, SUPV3L1, SUZ12, SYK, SYNCRIP, TAF15, TAGLN2, TARDBP, TARS1, TARS2, TBC1D15, TBC1D22B, TCERG1, TCP1, TECR, TERF1, TFAM, TFB2M, TFG, TFPI, TFRC, TGM2, THOC6,
THRAP3, THUMPD1, TIA1, TIAL1, TIMM50, TJP1, TJP2, TK1, TKT, TLN1, TMA7, TMEM160, TMEM214, TMEM252, TMPO, TNPO1, TNRC6B, TOE1, TOMM34, TOP1, TOP2A, TOX4, TPM3, TPR, TRA2A,
TRA2B, TRAP1, TRIM21, TRIM25, TRIM28, TRIM41, TRIM44, TRMT112, TRMT2A, TRMT6, TRMT61A, TSLIG3A, TSLIG3B, TSN, TSR1, TTC9C, TTLL12, TTLL7, TUBA1B, TUBA1C, TUBA3C, TUBA4A, TUBB, TUBB1, TUBB2A,
TUBB4B, TUBB6, TUFM, TXN, U2AF1, U2AF2, U2SURP, UBA52, UBAP2L, UBC, UBD, UBE2L3, UBE2M, UBE2N, UBE2NL, UBE2S, UBE3A, UBL5, UBR4, UCK2, UHRF1, UNC119B, UPF1, USP10, USP15,
USP39, USP7, UTP18, VAMP8, VAPA, VARS1, VARS2, VASP, VCAM1, VCL, VCP, VCY, VDAC1, VDAC2, VIM, VPS26A, VPS28, VPS35, VRK1, VTA1, WDR36, WDR5, XAB2, XPO1, XPO5,
XRCC5, XRCC6, XRN2, YAE1, YARS1, YBX1, YBX3, YES1, YLPM1, YTHDC1, YTHDF2, YWHAB, YWHAE, YWHAG, YWHAH, YWHAQ, YWHAZ, ZC3H11A, ZC3H13, ZC3H14, ZC3H15, ZC3H4, ZC3HAV1, ZCCHC3, ZCCHC8,
ZNF239, ZNF326, ZNF638, ZNF787, ZRANB2, ZW10, ZYX
